GO term: kinetochore adaptor activity
Species: Candida dubliniensis CD36
Database: Gene Ontology annotations
Description: The binding activity of a protein that brings the kinetochore and another molecule into contact, permitting those molecules to function in a coordinated way.
Identifier: GO:0140483
Parent terms: is a protein-macromolecule adaptor activity
Aspect: molecular function
Evidence codes: IEA electronic annotation

Genes annotated directly (2):
- CD36_27700 (kinetochore-associated Ndc80 complex subunit): enables, IEA
- NUF2 (kinetochore-associated Ndc80 complex subunit): enables, IEA
